Organism: Homo sapiens
Source: Harmonizome dataset CTD Gene-Chemical Interactions
Set type: chemical
Association: gene-chemical associations by manual literature curation
Measurement: association by literature curation

Genes (20):
TOP1, PARP1, BAX, HIF3A, PGK1, PDGFB, TNF, MMP9, TOP2A, CYP1A1, VEGFA, ARNT, EPAS1, ACTA2, TGFB1, BCL2, MAPK8, HIF1A, CASP3, PDGFA

Gene set: delphinidin
An anthocyanidin cation consisting of benzopyrylium with hydroxy substituents at the 3-, 5- and 7-positions and a 3,4,5-trihydroxyphenyl group at the 2-position. It is a plant pigment resposible for the colours of the plants of the genera Viola and Delphinium. (Chemical Entities of Biological Interest Ontology, CHEBI_28436)
Link: http://ctdbase.org/detail.go?type=chem&acc=C017185
